# cAMP-dependent protein kinase inhibitor activity

Organism: Homo sapiens
Source: Gene Ontology annotations
Aspect: molecular function
Evidence codes: IBA biological aspect of ancestor; IDA direct assay; IEA electronic annotation; IMP mutant phenotype; TAS traceable author statement

Binds to and stops, prevents or reduces the activity of a cAMP-dependent protein kinase.

Genes annotated directly (11):
- PRKAR1B (protein kinase cAMP-dependent type I regulatory subunit beta): enables, IDA (has input PRKACA; part of negative regulation of cAMP/PKA signal transduction) PMID:21812984; IBA; IEA
- RAB13 (RAB13, member RAS oncogene family): enables, IDA PMID:15096524
- PPP1R1B (protein phosphatase 1 regulatory inhibitor subunit 1B): enables, TAS
- PRKAG2 (protein kinase AMP-activated non-catalytic subunit gamma 2): enables, IDA PMID:17255938
- PRKAR1A (protein kinase cAMP-dependent type I regulatory subunit alpha): enables, IDA (has input PRKACA; part of negative regulation of cAMP/PKA signal transduction) PMID:21812984; IBA; IEA
- PRKAR2B (protein kinase cAMP-dependent type II regulatory subunit beta): enables, IDA (has input PRKACA; part of negative regulation of cAMP/PKA signal transduction) PMID:21812984; IBA; IEA
- PRKAR2A (protein kinase cAMP-dependent type II regulatory subunit alpha): enables, IDA (has input PRKACA; part of negative regulation of cAMP/PKA signal transduction) PMID:21812984; IBA; IEA
- PJA2 (praja ring finger ubiquitin ligase 2): enables, IMP (has input PRKAR1A; has input PRKAR2A; has input PRKAR2B) PMID:21423175
- PKIA (cAMP-dependent protein kinase inhibitor alpha): enables, TAS PMID:1710219; IDA (has input PRKACA; part of negative regulation of cAMP/PKA signal transduction) PMID:21812984; IDA PMID:7905001; IEA; 1 more
- PKIB (cAMP-dependent protein kinase inhibitor beta): enables, IEA; IBA
- PKIG (cAMP-dependent protein kinase inhibitor gamma): enables, TAS PMID:9218452; IEA; IBA

Identifier: GO:0004862
Parent terms: is a cAMP-dependent protein kinase regulator activity; is a protein serine/threonine kinase inhibitor activity
